Organism: Mus musculus
Source: miEAA, miRTarBase mature

microRNAs (3):
mmu-miR-27a-3p, mmu-miR-214-3p, mmu-miR-145a-5p

microRNA set: Sp7
